# MEPERIDINE HYDROCHLORIDE

Organism: Homo sapiens
Source: DGIdb

Targets (8):
- ADRA2A (adrenoceptor alpha 2A): TTD
- OPRM1 (opioid receptor mu 1): agonist; ChEMBL, GuideToPharmacology
- FIP1L1 (factor interacting with PAPOLA and CPSF1): PharmGKB
- OPRK1 (opioid receptor kappa 1): agonist; GuideToPharmacology, TEND, TdgClinicalTrial
- SERINC5 (serine incorporator 5): PharmGKB
- CYP3A5 (cytochrome P450 family 3 subfamily A member 5): PharmGKB
- CYP2B6 (cytochrome P450 family 2 subfamily B member 6): PharmGKB
- OPRD1 (opioid receptor delta 1): agonist; GuideToPharmacology
